Set: OAW42
Species: Homo sapiens
Database: Enrichr library DepMap WG CRISPR Screens Sanger CellLines 2019
Set type: genes whose CRISPR knockout reduces the fitness of a cancer cell line
Resource: https://depmap.org/

Genes (389):
ABHD13, ACACA, ACAD9, ACAP3, ACAT1, ACIN1, ACOT2, ACTR1A, ACTR3, ADAMTSL5, ADCK2, ADRM1, AGAP2, AGTR1, AHNAK, AIRIM, AK4, ALDH9A1, ALG10B, AMN, AP1S2, APBA1, APC2, ARHGAP19, ARHGEF2,
ARID2, ARPC2, ASCL2, ASIC1, ATAD2, ATG3, ATP10A, ATP11C, ATP13A1, ATP23, ATP5MF, ATP6V0D2, AVPR1A, BCL2L12, BMP8A, BRCA2, BRPF3, BTAF1, BTF3, BZW1, C12orf75, C19orf18, C19orf53, CADM4, CALCA,
CAMSAP3, CCAR1, CCDC86, CCNL1, CDC25A, CDK2, CDK4, CELSR2, CEP192, CEP290, CHCHD1, CHD4, CHD8, CHIC2, CIAO2A, CITED4, CLCC1, CLDND2, CLTCL1, CMC2, CNOT1, CNTN1, COASY, COG1, COG3,
COG6, COG8, COL7A1, COQ2, COX6A1, COXFA4, CPSF4, CSMD3, CSTB, CSTF2, CXXC1, CYB5B, CYCS, CYFIP1, DDN, DDX11, DDX17, DDX28, DDX51, DDX55, DEF8, DEPP1, DHCR24, DHRS12, DNAJC9,
DNMT1, DPAGT1, EBLN1, ECT2L, EEF1AKMT2, EEF2KMT, EFNA3, EGLN1, EIF3K, EML5, ENDOG, EPC1, EPM2AIP1, ESR2, ETNK1, EXOSC1, FAAP24, FAM120A2P, FAM156A, FANCM, FECH, FERMT2, FHL5, FLT4, FNBP1,
FNTB, FRG2C, FRS2, FSTL5, FTSJ3, FUT4, GAPDH, GAREM1, GBE1, GBX2, GEN1, GFPT1, GKN2, GLE1, GNB1L, GNL1, GOLGA6C, GPR155, GPX4, GTF2H2, GTF2IRD2B, GTF3C4, H2AB3, H2AC7, H2AX,
H2BC18, H3C15, H4C16, H4C2, H4C4, HEATR6, HGS, HLA-B, HMGB3, HMGN2, HNRNPA1, HOXA9, HOXC9, HOXD13, HPCAL1, HRK, HSD3B1, HSPD1, HUWE1, ICAM5, IDH3A, IGLON5, IL17D, IMMT, IMPDH2,
INPP5B, INTS10, INTS12, INTS5, IPO7, IPPK, IRS4, ISLR2, ITGAV, KATNB1, KCNC1, KCND3, KCNJ9, KIF1C, KLF5, KMT2D, KRTAP10-9, KRTAP4-8, KRTAP9-6, KRTAP9-7, LACTB, LAMA5, LANCL3, LARP1B, LCE3D,
LEMD3, LIAS, LMNB1, LMO7DN, LOC101059918, LRRIQ4, LTF, MAGEA2, MAGED4, MAPK13, MAPK15, MARS2, MBTPS1, MBTPS2, MED29, MEIOC, MEMO1, MEP1A, METAP1, METTL17, MIS18A, MITF, MKI67, MLST8, MOB4,
MRGPRX3, MRPL35, MRPL55, MSTO1, MTHFD1, MYO1G, MYRF, NAA25, NAMPT, NBAS, NEDD9, NEK8, NEUROG3, NFATC2IP, NFE2L3, NGLY1, NHLRC2, NLRP7, NOL11, NOP2, NOTCH2NLA, NSMCE3, NTN1, NUDT10, NUDT16L1,
NUMA1, NUP35, NXF1, ODF1, OIP5, ORC5, PAPPA, PARD3, PARP11, PARP6, PARPBP, PAX8, PCCB, PCDH10, PCDHB2, PDCD2, PDCD6IP, PGAM1, PGS1, PIAS1, PIGB, PIGC, PIGM, PIK3CA, PITPNB,
PKN2, PKP4, PLA2G4B, PLB1, POTEG, PPA2, PPAN-P2RY11, PPAT, PPM1D, PPP1CA, PPP1R15B, PPP2R3B, PPP2R3C, PRP4K, PRR7, PRUNE1, PSMG2, PTCHD4, PTK2, PTP4A1, PTPMT1, RAB24, RABL3, RAD9A, RANBP9,
RCN3, RCOR1, RFK, RGPD2, RGPD4, RHBDF1, RILP, RIPK4, RMND5B, RNF168, RNF4, RPP25L, RPUSD4, RRAGA, RSPH10B2, SACK1D, SANBR, SART1, SCAF1, SCAF11, SCAP, SCARF1, SCYL1, SFI1, SIK2,
SLC12A7, SLC4A7, SMARCD1, SNAPIN, SOD2, SOX17, SOX30, SPCS1, STAG1, STK3, STXBP5L, TADA2A, TAF13, TAF5, TAFAZZIN, TAS2R10, TBC1D10B, TDO2, TEKT4, TFAM, THBS3, THEM5, TIMM23, TLX3, TMEM68,
TMEM80, TPGS1, TRAF3, TRIM37, TRIM49, TRIM72, TRIM8, TRPM7, TTF1, TTF2, UBA6, UBAP2L, UBE3D, UGP2, UQCR10, UROD, USP34, USP8, VCX2, VPS35, VWA8, WAPL, WDR24, WDR46, WDR7,
WDR74, XPR1, YPEL5, YWHAZ, YY1, ZCWPW2, ZDHHC20, ZFC3H1, ZNF320, ZNF385A, ZNF559-ZNF177, ZNF593, ZNF705D, ZNHIT6
